Set: CPNE5
Species: Homo sapiens
Database: Harmonizome dataset Pathway Commons Protein-Protein Interactions
Description: copine V. Calcium-dependent membrane-binding proteins may regulate molecular events at the interface of the cell membrane and cytoplasm. This gene is one of several genes that encode a calcium-dependent protein containing two N-terminal type II C2 domains and an integrin A domain-like sequence in the C-terminus. Sequence analysis identified multiple alternatively spliced transcript variants but their full-length natures could not be determined. [provided by RefSeq, Jul 2008] (NCBI Entrez Gene Database, 57699)
Link: http://www.ncbi.nlm.nih.gov/gene/57699
Set type: interacting protein
Association: protein-protein associations from low-throughput or high-throughput protein-protein interaction data
Measurement: association by data aggregation

Genes (1):
UBC
